negative regulation of neurofibrillary tangle assembly
Mus musculus, Gene Ontology annotations

Any process that stops, prevents or reduces the frequency, rate or extent of neurofibrillary tangle assembly.

Identifier: GO:1902997
Synonyms: down regulation of neurofibrillary tangle assembly; down regulation of neurofibrillary tangle formation; down-regulation of neurofibrillary tangle assembly; down-regulation of neurofibrillary tangle formation; downregulation of neurofibrillary tangle assembly; downregulation of neurofibrillary tangle formation
Parent terms: is a negative regulation of inclusion body assembly; is a regulation of neurofibrillary tangle assembly
Regulates: negatively regulates neurofibrillary tangle assembly
Aspect: biological process
Evidence codes: IMP mutant phenotype

Genes annotated directly (1):
- Sorl1 (sortilin-related receptor, LDLR class A repeats-containing): involved in, IMP PMID:22986780
